Organism: Homo sapiens
Source: GTRD 20.06 (part 9 of 9)
Method: at least one ChIP-seq meta-cluster of the factor in the promoter, -1000 to +100 bp from the transcription start site

Bound genes, continued:
LINC01503, MIR4752, UBE2V1P10, DELE1, RNPS1, USP38, GULP1, PCNP, GALNT11, AC019131.1, TSPAN3, TRMT10C, IL16, STXBP1, DACH1, ENSG00000249820, GEN1, HGS, MAIP1, TBC1D2, VRK1, ENSG00000239500, AL139807.1, IMP4, XAF1,
EPHA2, NORAD, SFT2D2, ENSG00000230415, AL138885.2, ARHGEF7, CSNK1A1, KLK2, CCDC127, SAT1, MIEF2, USP19, GPHN, SS18L1, AC243773.2, MIR345, YBX1, NANP, AL133551.1, PDIA6, CTB-30L5.1, ABCG2, GPR137C, CITED4, SLC26A9,
AC016526.4, DENND10, ENSG00000250622, MAP3K5-AS1, RNU1-32P, GAS2, ENSG00000261514, ZBTB4, AL109976.1, LDHA, AC025539.1, C1orf167, PTCD2, MRPS2, MICU1, GSDMA, PPBPP1, SQOR, ASB18, LINC02547, AC092431.1, ZNF875, NSFL1C, B4GALT1-AS1, CD24,
LPP, FBP1, ISOC1, ENSG00000224078, HSD3B1, AC026358.1, USP17L24, LIN28B-AS1, ZFP3, AL596094.1, MYL12-AS1, NOSIP, PSKH1, MARCHF5, SCHLAP1, EIF3L, PAFAH1B2, AC092422.1, RNU6-8, ENSG00000266501, DCAF6, ESRRG, RERGL, ENSG00000255292, UPF1,
PHF7, AC010261.1, DIAPH1, CIRSR, PARAIL, ENSG00000265758, FOXB1, PPP3CB-AS1, LINC02815, ODAD3, LOC124900429, ENSG00000279376, RAB11B-AS1, AL592146.1, GLT8D1, AC027279.1, FAM87B, RASA2, RNU4-41P, ENSG00000240050, SLC9A1, ATOX1, ROR1, SF3A2, TJP1,
IFT27, ADRA2B, ADAMTSL4, CETN2, ZNF671, UMPS, ARHGEF26-AS1, AC112907.1, AC016027.1, CDCP2, KGD4, TES, AC005523.1, ENSG00000279719, TMEM40, USP46, STXBP3, ENSG00000183514, KLHL18, DIAPH1-AS1, ABCA11P, AC113398.2, ATP11A, ENSG00000152926, MTMR14,
PLAC8, EEF2K, ZNF333, LINC01770, LINC01775, TRAJ44, INSR, TMEM45A, RAMP2, TPRKB, MFSD2A, CEP152, ENSG00000252804, TARBP1, ZBTB1, NOXA1, WSCD2, SAYSD1, LILRB3, FKBPL, SRR, AL121829.2, ATAD3A, ENSG00000226942, COLEC11,
ACAN, CIT, SEMA3F, C5orf52, EHMT2, TFDP1, TBC1D9B, ENSG00000283635, MAP3K12, ATOSB, MRRF, OPTN, FAM133B, AC010542.2, HEATR6, RABL3, CYLC2, CA12, NSD2, UHRF1, LTBP3, MIR194-2HG, KDSR, PRKRIP1, SEPTIN7P13,
ENSG00000275908, REV3L, SRBD1, KPNA2, ERLEC1, PFKFB3-AS1, TTLL11, CLINT1, PSMA3-AS1, ENSG00000268849, AC002511.1, ENSG00000258130, LINC02499, TINF2, PRIM1, C11orf71, LOC124902477, TMEM191A, ZNF462, LINC02731, MORC2-AS1, CIRBP-AS1, MED7, DHFR, STAT4,
PAK4, ZNF579, PRKCZ, NFE2, AL031123.2, NIM1K, HLA-DMA, POLR3E, MYO7A, ALMS1, LINC03078, NMRK1, ABTB2, ARHGEF2-AS1, CRACR2B, AL158071.4, SNORA26, TRIM38, NCK1, SLC39A2, SLC35A1, ANP32B, ARHGAP26, PIK3AP1, SERPINB13,
UBR2, RNU1-19P, CBFA2T3, RPS24P12, MRPS12, BICDL2, SLC22A4, AC097480.1, CARMIL3, ZNF622, LOC124901405, MSX1, FOS, DDX47, VCPIP1, ENSG00000214369, XPR1, NMRAL1, USP41P, HSPA6, LINC02897, COL8A1, AC008406.3, AHSA1, UBTF,
TK2, GTF2IRD1P1, RN7SL784P, TPCN1, ENSG00000260803, CXCL10, BNIP2, BDP1, LOC391713, RPS6P15, CD180, AL137078.1, FBXO24, GATA6, LINC01291, AL023693.1, HTRA4, RPL15, CIMIP6, WDR54, LOC105370047, CMC2, LOC124903956, TRAF4, LBX2,
SLC25A46, ENSG00000248249, ZFP1, LOC124900554, LOC105372143, DLGAP5, WNT3, AXL, NUB1, MRPL15, PHACTR1, CDKN1A, KLHL4, GDPD3, RNF113A, FAM27B, MIR7-3HG, STUM, DAPK2, ARPC1B, RPL26, KIF13B, ENSG00000159216, FUZ, ENSG00000273129,
TNFAIP6, PDE3B, ENSG00000272502, VWA5B2, AC093904.1, MINPP1, HNRNPA2B1, LOC100420944, FAM117A, BTBD10, TIAM2, SLC33A1, LOC105369187, RPS24P4, KCTD21, ENSG00000236352, SCAMP3, IFT80, RNF215, TESMIN, EP400P1, GHET1, PBX1, VAV3-AS1, KIAA0513,
LRP1-AS, TRMT2A, MYO9A, PPP1R15B, ENSG00000262633, MCAM, AC080129.1, ENSG00000162840, MIR4477A, ENSG00000277469, NME1, CDCA3, ODF2L, STX7, SMIM1, SNORD84, ENSG00000269303, SAFB, MIR4439, SNU13, AL109614.1, RN7SL42P, DGLUCY, ZHX1, ENSG00000226652,
MGC27382, PAN3, RNU6-893P, ATP6V0D2, LINC01404, RNU6-1105P, DPP10, OLFML3, TNKS, ENSG00000214354, ZC3H4, RSL24D1, TSGA10, IWS1, PITPNC1, MIR760, LTF, BNIP3, LOC100131441, SLC25A18, LOC124906380, RBKS, ENSG00000278830, WLS, BUB1,
AC145207.1, LYNX1, NIF3L1, APOC2, CAPN10, MRPS10, GNPAT, TRAPPC5, BCAM, ENSG00000277828, ZBTB12, AP003555.1, ONECUT1, MRPS17, GET1, TPI1P2, VEGFC, CYRIB, FAABTP, ZNF417, AL136531.1, AC104458.1, EEF2KMT, LINC01972, ZBTB46,
RNU6-643P, NAMPT-AS1, ARHGEF11, ENSG00000237729, ENSG00000115239, CDC20-DT, MRPS22, ENSG00000278708, UBQLN1, SPECC1P2, DMRT1, FUT4, MT-TC, SLC25A10, RPLP1, TMEM238, OPLAH, UBE2D2, OAT, RPL17, TBK1, RPS6P21, MANEA, APEX1, TRIM51,
FBXO7, DUSP9, CHST14, AC092675.1, RNU6-1110P, SCYL3, KAT7P1, AKAP6, CBLB, SLC45A4-AS1, TSGA13, HEXIM2-AS2, MIR4539, CYCSP23, CRNKL1, LRATD1, ZNF454, PDE2A-AS1, MTERF1, ACSL6-AS1, SCARB2, CELF6, SLC52A2, CAV2, CYP51A1,
AC092265.1, RNASE7, ERVV-2, SSH3, MIF4GD-DT, ENSG00000272772, SERPINB2, CHMP4A, NAE1, FKBP1A, RN7SL322P, OR10W1, RNA5SP453, P2RX7, ENSG00000275827, U47924.3, F2R, BMPER, DUSP7, FLJ13224, FRMD8, OR9G1, KCNIP2, MIR6515, NAV1,
MED11, CAPRIN2, AC044873.1, FTLP10, ENSG00000276141, STUB1-DT, KRTAP23-1, GALNT7, UROD, HELZ, ENSG00000256083, C2CD2, COQ8A, LOC102606466, LTBP1, TACR1-AS1, LZTS3, AL390760.1, ZNF383, ACO2, UQCRFS1-DT, SMAD4, ENSG00000282840, ZNF407, AC008897.2,
FAM227A, PMPCB, PCBP2, PRDM16-DT, ATRN, AP004609.1, SELENON, AC020765.2, AFAP1, AP1M1, BCL6, STK4-DT, CDK3, DNAJC4, UAP1L1, AL357033.3, GALE, DNLZ, NT5C2, ENSG00000223475, SHF, LOC101928389, ACP5, MIR203A, GPRC5A,
QDPR, MIR744, SECTM1, PTMA, TUBAP11, SSUH2, INTS3, SULT1A1, LOC100419928, PDHX, DSCAML1, ADO, ENSG00000238290, SUN3, FLVCR2, CFAP61, LRRC14B, SKOR1-AS1, SLC35B3, AC026401.1, YARS2, MOB4, SLC26A4, ENSG00000248996, BICRA-AS2,
AL360012.1, CCP110, TSTD1, LOC102723305, CALHM2, ENSG00000214027, RPS24, TESK1, HERC4, TECPR1, WIPF2, LCP1, AC009127.1, RPLP0, HAUS5-DT, ANKRD55, EFCAB6-DT, LOC105373496, AC008494.3, TMPOP2, NEK2, ENSG00000254314, L3MBTL1, PRXL2A, DPH3,
SNX30-DT, LOC101927845, LINC00706, ZNF555, RGS1, MIR4289, YWHAE, SETX, TWF1, TNFRSF13B, CPQ, LINC02550, ETFDH, ACTA2, ELN, LINC02579, MTM1, ENSG00000232057, RRAGA, PIGZ, PEG10, TRAJ28, LINC00856, KPNB1, ENSG00000225675,
MAFTRR, MAP2K6, PRRT2, TRAF3IP3, GBF1, DEFB1, ERG28, HK3, PARP16, ABCF1, SCAT2, AC069213.1, ANKRD11-AS2, TRMT61B, ENSG00000280285, SLX4, TMEM176B, LINC01607, PPP2R5E, ENSG00000246560, MED21, SNORD115-48, H2AC13, LOC101928565, HRAS,
ENSG00000258531, MPEG1, HP, LINC01101, PPWD1, GTF2E1, TGFBI, LINC00707, IFIT5, RAC1, KLHL3, PPM1J, ENSG00000230866, AC022596.2, ENSG00000280422, ENSG00000246095, ENSG00000224302, AL139193.1, MIR4466, DNHD1, TRIM59, TRMT2B, MIR6720, RSPH14, ABHD10,
MGAT5B, PDXP, LINC00504, TDG, UBXN4, TSPAN32, ENSG00000219039, MRPL21, MT-ND1, COMMD2, MAGEA1, SIPA1L2, ENSG00000235013, AL671710.1, ENSG00000237499, DGUOK-AS1, PIGF, LINC03040, ERBB4, SIPA1L3, TMEM186, ICAM1, PHKB, PLK5, ENSG00000256196,
TBC1D28, ENSG00000276302, PIN1, ENSG00000228437, CCDC154, FASN, ARF6, AL360270.3, ENSG00000268997, SRARP, LMAN1, RN7SL63P, FRAT1, COPB2-DT, AC008742.1, MICOS10-DT, SMPDL3B, COPRS, ENSG00000273341, VPS52, RPS20P25, ZC3H7A, HSPA5, DDX3X, ENSG00000267658,
CLDN8, POLD1, ESRRA, ENSG00000226965, NACA4P, LINC02848, ENSG00000243440, MGAT4A, CBLC, CAV1, ANKRD42, FCER2, SLAMF7, FABP3, LOC124907725, TERF2, ASPSCR1, GCGR, SOX7, SON, SNORD45A, KLRD1, ENSG00000231976, AC124283.1, LMO3,
SRGAP2B, ENSG00000213204, ADAM23, TRIM2, UBE2L3, RPL5P7, RNA5SP202, TAF9, ENSG00000182057, LOC729654, BPGM, CFAP20, PDCD6IP, AC002480.1, HSPA1B, ENSG00000234119, AC018878.1, INMT, TRMT44, SCPEP1, CFH, ENSG00000280177, SCG3, BFSP2-AS1, UQCC5,
PIP4K2A, ZFP2, KIF1C, LOC101928053, TNFRSF10A, SLC71A1, CSGALNACT2-DT, ENSG00000169093, CXCL16, CCDC162P, AP003064.2, ID4, AL360268.1, KBTBD11-OT1, VPS50, NUDC, KRT13, RPS2, PFN4, ENSG00000258256, DRC5, MOB3B, LINC00427, EMX2, ENSG00000263252,
ENSG00000234775, RNF19A, ENSG00000268267, C1GALT1, SEPTIN7P2, NAB2, ENSG00000276805, ENSG00000223749, AGXT, HIF1AN, MYO1F, ACTR3-AS1, SDHAP4, ZNF543, RN7SL184P, TAOK1, LOC124904769, LOC105375070, TGFBR1, ZPLD2P, SLC39A12-AS1, AC034213.1, LOC101929270, ZNF143-AS1, ENSG00000249740,
LOC124905134, TMCC2, TMPRSS11F, HIST1H3C, TERC, AP003068.3, KLHDC2, ENSG00000239253, RGS3, HERPUD1, ENSG00000199719, FSD1L, LOC100128093, ARL5AP3, LINC03062, LOC105372430, AL157392.3, ADAM22, ANP32A, LINC01569, AC010976.1, AVPR2, LOC100271832, ITGAV, CRTC1,
AC108868.1, DSE, RTKN, MAB21L4, AL021026.1, NDST2, AC011511.3, P3H2-AS1, DPY19L3, SOX2-OT, ESRP2, PPP1R3D, MFSD1, LRRC3, SACM1L, CLDN1, Z97653.1, AL109811.4, RITA1, AC063919.1, ELP4, NCR3LG1, ETFB, SLC71A2, ENSG00000253535,
EXOSC7, GTF3C2-AS2, FBXW5, MAP2K3, ZNF181, AC079760.1, FIBIN, AL512380.2, ICAM3, ENSG00000235051, LTV1, LIPT2-AS1, COL6A5, RPL7AP36, CST5, ENSG00000265257, MAGOH-DT, ATP5MK, CBLN3, MIEF1, HECTD3, IKBKE-AS1, KIF23, AL132711.1, MAPK10,
AL138963.1, AC133106.1, XPNPEP3, GRK5, RERG, ZNF461, FGD2, RHBDD2, LINC00466, RGS16, PIGQ, STRADB, ENSG00000274396, AL031710.2, CEBPA-DT, PDE7B, RRP7BP, WBP11P1, TRPV1, ENSG00000150526, SNHG17, ACYP1, CUL3, CLIP4, LRRC25,
MIR4736, ENSG00000226912, AC092747.1, EGR2, EPS15, RN7SL525P, CCDC93, ENSG00000230137, ENSG00000215006, MYO1G, ENSG00000223544, AL359382.1, DHDH, ALG1L1P, LOC124900256, AC008708.1, REST, NTAQ1, NTMT2, COXFA4L2, UQCRB, RPL5P30, MIR6752, MT-TS1, ENSG00000272438,
DMC1, CDC73, TRAPPC10, CCL3, HAS2-AS1, CEP55, TSPOAP1-AS1, TRIOBP, RBM12B, AL391095.3, WNT9B, CFAP57, POLR3D, GDF9, MRPS31, ZNF418, FOXI2, RN7SKP70, CYP2U1-AS1, DDX1, MALRD1, HACD1, RPL18A, ARRDC3, AC011466.1,
ENSG00000175779, RNY1, RNVU1-19, DDIT4-AS1, ENSG00000277922, RNF213-AS1, AIPL1, EHD3, TMEM161A, NAT10, HMGXB4, SAAL1, ENSG00000226314, AC010198.1, MRPL39, GRB14, AC099509.2, PMF1, CCDC137P1, ENSG00000139323, MIR548AU, KIF2C, ENSG00000257345, MICAL3, NRL,
KSR2, ENSG00000258611, ACVR1, AC011468.1, JMJD7-PLA2G4B, H2BC18, LINC01906, FOXM1, ADGRE5, LINC01465, GATAD1, UBL5, CASC3, WDR20, AC124067.1, FOXD1, SIGLEC5, ENSG00000235200, GFI1B, TRAJ23, FAM227B, ZNF547, CD248, LEPR, LOC124900328,
CENPM, ENSG00000167774, WWC3, PTGES, ALDH16A1, AF213884.3, LOC124904411, AC131238.1, SP3, C9orf72, NUS1, PRKACB, ENSG00000228265, HLTF-AS1, ENSG00000245694, AP1S1, DNAI4, ZSCAN5A, WFDC3, ENSG00000279641, MAP1S, SYVN1, KRT8P12, NACC1, NOTCH4,
METTL16, GPT2, AP003354.2, CST9LP2, ENSG00000258465, BRME1, ANKRD65, SYNJ2, ENSG00000188365, INSIG1-DT, RNF32-DT, RTL8B, MT-CO2, ARHGAP28, FAM133GP, ZNF234, TCEA2, C19orf48P, NANOS1, RPS10-NUDT3, MSC, AGPS-DT, CHTF8, ETV5, TGFBRAP1,
LOC124904546, MIR1288, LOC124903031, TFPI, ENSG00000269514, EBLN3P, ENSG00000278513, ENSG00000260641, OTUD4, ENSG00000279397, LIX1L, GREB1L, ACTG1, PRR22, PABPC1, FCRL6, CEBPZ, TOP3B, ENSG00000250698, DDX11, CBX2, CCDC183, HESX1, NAPRT, XIAP,
ZSCAN16, SPSB3, COMMD1, PLA2G4D, NOL9, LRRC37A11P, WWP1, B9D2, ACTN1, SPX, GPR19, MRPS33, ENSG00000248138, SAMD13, SNORD25, RBM12B-DT, NLRP3, ENSG00000258955, SREBF1, RPS3AP37, ENSG00000272556, TIGD3, GALNT12, AC005304.1, ECHDC3,
MYL12A, WASHC3, MSH5, DCP1A, PXDC1, XYLB, SNX3, DAXX, SND1, KLF4P1, POU6F1, SEL1L3, CAMLG, AC087164.1, RIPK1, ZNF347, KBTBD6-DT, THAP7-AS1, TMEM263, HPX, MATK, ENSG00000236677, ENSG00000256276, ENSG00000270607, SNORA54,
EGR1, TMEM41B, PALLD, ENSG00000237259, RNU6ATAC32P, ENSG00000177418, ENSG00000232486, OAZ1, ALG1L2, TKT, AL450306.1, AC243960.1, LOC124903629, KCNJ13, PPP2R2A, XTBD1, ENSG00000279576, GPHRA, AL590666.1, ENSG00000260774, LINC02217, HCG20, MINCR, THAP12P8, ENSG00000244265,
LOC101928796, ENSG00000233695, SLFN5, TSPAN33, KCNA2, MNS1, TMEM260, ZNF831, ENSG00000246877, NRDC, PRKAB2, UBL4A, ENSG00000259013, PRKAG2, SOD2, TYMP, FENDRR, INTS8, ZNF790-AS1, AC098828.2, GRAMD1C, STON2, SPRR1B, PCDH1, TTC23L-AS1,
CDC20B, PRIMA1, ENSG00000255518, DNAJC13, COL18A1, NDUFS5, COPS9, XIRP1, BCAR3, DARS2, RIPK4, MIR7155, MAEL, SLC67A1, RN7SL254P, MIR3929, ASS1, MIR615, GPCPD1, ENSG00000273046, OTUD6B-AS1, ENSG00000250727, FBXL8, LOC100419318, HACL1,
ENSG00000182912, RPL7AP47, MIR6815, P2RY8, MELTF, SAP30-DT, EGF, TFEC, SMARCC1, POLR2I, ENSG00000250562, GDF5, H2BC3, SAMD3, ZNF532, ENSG00000279161, CSE1L, STAG3L3, ENSG00000269026, AC091564.2, DPP8, RPL7AP60, KLC4, KLHDC3, ABCA15P,
CDK6, NDUFA7, ORMDL3, ENSG00000234311, PLD5, LNC-RHL1, ENSG00000100101, RNU6-956P, TMEM30A-DT, MTLN, NEK11, AC051649.1, FKBP11, NUP50-DT, AC009411.1, ENSG00000257954, LINC01589, BAG2, RALGAPB, ENSG00000244676, AC005845.1, AC116351.2, ENSG00000272068, RPS28, TARS1,
SMC6, BX649601.1, ZFP36L1, ZNF84, ENSG00000266997, SPECC1, CCNY, SAE1, Z95114.4, SF3A1, OPN3, ALG6, GPR173, LYPLAL1, STK38, LINC02343, BHLHE40-AS1, PHLDB3, AGBL2, AC003101.2, MIR3163, ELOA3D, ENSG00000228782, PTCD3, SYCP1,
LRRN2, ZNF502, FAM110A, FCRL4, FAF1, KLKB1, MIR1238, FHL1P1, C6orf62, ZNF668, STOML1, AIMP1, DNPEP, MIR6775, AL136164.4, TYRP1, SRP72P2, MR1, IQGAP1, XCL2, ENSG00000259375, ENSG00000235586, DYNLT3, HSBP1L1, COPS4,
SLC39A9, MGAT1, LARS1, GRIK1-AS3, PSMG2, LINC01365, ALDH5A1, ART3, MAPK7, RN7SL521P, TMEM177, RPL9, RNU6-105P, LEKR1, CYP27C1, LINC03140, SPHK1, PLAUR, LCN12, ANXA11, ENSG00000268107, CALHM5, MIR4665, CRBN, EIF2S3,
NAALAD2, IDH3G, AKR1B15, RNU6ATAC11P, UMAD1, ZSWIM9, TAL2, GTF2I-AS1, RAB5IF, ZNF705A, TLCD3A, UGGT1, ITSN2, ZNF75A, AC015911.2, PRCC, SGMS1, C1RL-AS1, AC007922.1, ZNF48, EEIG1, PARVB, ENSG00000111780, PRAG1, KLF2-DT,
CHML, NAP1L4, AIG1, PTPN6, HCG25, AC100861.2, RN7SL653P, RPL9P14, CCL2, PGRMC2, ENSG00000251309, ENSG00000259251, ZNF738, ENSG00000277599, COXFA4, SERTAD1, NFKB2, CIRBP, GS1-279B7.1, LOC124906892, MIAT, GPR143YP, MIR3611, IFT70A, ENSG00000205622,
LOC105375743, SELENOF, CPED1, THYN1, AL035045.1, TMPO-AS1, FAM89B, SH3PXD2B, ZNF717, IL12A, LINC00690, XPA, HK2-DT, HNRNPD, ENSG00000246451, RCE1, LINC01581, LTB, RNU6-425P, EPCAM, ENSG00000238066, DNAJC30, OLFM1, C21orf91, SEPTIN9,
TESPA1, ZCRB1, TNFSF10, ZNF860, PADI4, PIGT, AL136361.1, AC004691.1, CCNH, ENSG00000250677, SNX22, TSPY26P, ZNF514, PGPEP1, DYRK3-AS1, TMEM204, NBEAL2, TRAC, SNHG21, SDHC, ENSG00000237980, RAD17, C1QTNF7, ENSG00000260899, FAM114A1,
ENSG00000238123, LAMB3, AICDA, LAMA3, AC018653.1, IRX6, SINHCAF, TREML2, DACT3, RAF1, AC068418.1, PRDX4, NMT2, YIPF5, PPTC7, ENSG00000229155, CFL1, LINC02723, MAOA, PATL2, RSPH1-DT, CHST2, PURG, CIPC, ENSG00000259205,
NFYC, AC135782.2, TICAM1, FADS1, AC104653.2, ENSG00000254483, IER3IP1, CWC22, NAGA, SMYD5, TP53BP1, ENSG00000272525, MACIR, LINC02831, NOTCH2P1, IQCF4P, GSTM4, GLS, DDX20, ENSG00000265451, AL354936.1, HSD17B12, PSPC1, KPNA4, APOBEC1,
RN7SL299P, RPL4, ENSG00000228201, ZNF527, PWP1, ARL6IP6, MRFAP1L2, TNPO2, AC007923.4, SRGAP1, ENSG00000241721, DENR, ENSG00000234336, CERS4, HSD17B2, LINC02345, MED13, C18orf32, RPTOR, ENSG00000280138, ENSG00000225442, ETNK1-DT, MCM3AP-AS1, CERT1, GIT1,
HISLA, AL359682.1, DHX15, TGFA, RSRC2, RPL31, PRPF39-DT, SYNE4, AGBL3, TTC31, AC018716.1, ENSG00000229626, HLA-B, TUBGCP4, SRSF6, ENSG00000237347, GOLGA6L25, EEIG2, FAM218A, ATP6V1E2, LOC124900193, FLYWCH1, MAGED2, AC106739.1, ENSG00000223559,
SLC1A3-AS1, SLC43A1, QRSL1P2, ARMCX2, LINC01535, ZKSCAN3, FAUP3, RP9, SPOCD1, IQSEC2, LINC02757, AP001160.2, MIR3173, NLRX1, GPR162, PROSER2, VASP, NDUFB7, AC008734.2, HOXA-AS3, SLC25A43, ENSG00000262001, ENSG00000254065, PIGBOS1, TMCC1-DT,
CDC42BPA, AGL, SLC2A9-AS1, HDAC10, ADM2, CHPF, CPLX2, RWDD3, SOX2, APC, PHYH, GOLT1B, AC017015.2, ZNF511-PRAP1, SLC36A4, TMEM123, LOC100288637, ENSG00000250316, GNL3L, ENSG00000219159, SCP2, HLX, E2F3, TIGD7, ENSG00000245322,
WARS2, ALDH1A1, ENSG00000253865, ENSG00000251298, AC114550.2, ENSG00000283208, AC012150.1, POLL, MYH15, PPP1R14C, LINC02716, CCDC69, KCNQ1-AS1, HRAT17, ENSG00000196096, PPP3R1, EPHB2, ENSG00000259341, SACK1G, GPR87, NKG7, PAX9, MIR15B, EPHB3, RNA5SP371,
ENSG00000212978, CHMP5, LINC00838, QPCTL, IGFL4, COPS8, PAPPA, MIR6864, STK17B, ENSG00000229666, CYP26B1, FAM131A, RANGRF, ZNF644, HACE1, LOC102724023, SUGCT-AS1, CHST5, GCNT2, KCNJ12, DGKE, VRK2, MTSS2, ENSG00000272888, GBP2,
GPLD1, ZNF684, CA5B, LINC02906, ZNF415P1, GALT, TSTD3, PRDX6, ACVR2B-AS1, TEDC2, NEURL2, PBK, AC010983.1, CNOT11, ADAMTS9, MCF2L, AC005759.1, ST8SIA6-AS1, PSMF1, CDC45, FAM180B, RWDD2A, RPL37A, HSPA1A, PSG8,
ATPSCKMT, CDC23, AC125613.1, A1BG, SNHG31, AC084809.1, ENSG00000226445, ENSG00000226133, RNU5E-1, TCOF1, VDAC3, KRT10-AS1, PLEKHA2, AC074044.1, ENSG00000254621, ENSG00000253395, ENSG00000271857, TUBGCP5, ENSG00000233613, THRAP3, GLYR1, AL590867.1, B4GALNT1, EMP2, IARS1,
CCDC83, VPS26C, TLN2, MUC19, LOC105369306, SCN11A, ENSG00000261349, COL19A1, AC078962.1, LINC02056, IRX4, DDOST, LOC124907998, COX10, TMOD1, SNORA78, TRGV5P, AC005837.4, ENSG00000238018, TRIO, PHLPP2, ZNF182, GVINP1, TLR8, ENSG00000203321,
SEC63, PECR, CEP295, ARPC2, IL17RD, MT-TT, IDH2, USP33, FLT1P1, ENSG00000184188, MCM8, LINC01074, WWTR1, LOC124900562, AL049796.1, LOC105374328, SNAPC4, MCMBP, AC004656.1, ENSG00000255236, ZFAND3, SCARNA16, ECM1, FCHSD2, PRIMPOL,
MT-ND3, RN7SL546P, KIF6, TRIM4, CRACDL, HIBCH, AC019197.1, NF1, LINC02205, VPS18, ENSG00000232212, APOL3, THOC5, FBXO28, ERMN, SNRNP40, LMNA, MBD4, HID1, APLP2, AATF, LOC105369167, MTMR2, OSM, LOC105375341,
KPTN, TALDO1, PDE9A, CDKN2AIP, COX17, RPL32, ZNF691-DT, FRMPD1, ENSG00000264538, AC116312.1, ENSG00000261220, ENSG00000224358, ZAR1L, DDX17, ENSG00000242759, GBP1, METTL2B, LOC105372753, MAML2, ZNF830, TMEM184A, AKR1A1, FOXRED2, RNU7-196P, ENSG00000258411,
SCD5, SFRP1, ARFGAP1, ENSG00000256030, IFIT3, RAC2, ENSG00000233933, SPEF2, CFAP119, GZMOP, EIF4G3, AC007686.2, ENSG00000235888, DSEL, TTLL11-IT1, PRELID3B, MBD6, ENSG00000224671, ARID4B, AC008438.2, REC8, PILRB, ENSG00000268455, CARD18, XAB2,
CXCR5, RANBP6, TRBVB, ZBTB45, SLC12A9, ENSG00000253079, PHACTR3, ENSG00000283412, LOC392787, RN7SL382P, ENSG00000228616, PSMB8, TOP2A, FRS2, SERPINE2, CCNA2, CDT1, AC008875.1, RIF1, STRN, TUBD1, GUSBP11, PLAC9, SLC2A1, AL450345.1,
STRAP, AP000355.1, ARRDC2, SCNN1G, CCBE1, NBEA, KDM3B, FTH1P10, FBLN1, PMPCA, UBE2E2, NAGPA, ENSG00000258591, LINC02026, NISCH, SLC34A2, OBSCN-AS1, RNU5A-1, DYNC1I2, ENSG00000274934, DENND5B, NABP2, UGT2B7, SSPN, AHDC1,
HRCT1, ENSG00000274259, SETMAR, DCUN1D3, PCNX1, AL162400.1, GRAMD1B, ENSG00000220614, NR1I2, CDK5R1, AL390066.1, SLAMF9, ENSG00000259943, EFHD1, MTFMT, MDGA1, LINC01315, AC136475.3, TMEM130, BHLHE22-AS1, DNAJB2, NPTX2, FASTK, ELMOD1, GSN-AS1,
CD84, C1QTNF2, ITPRID2, ARFGEF1-DT, CDK2AP2, CXCL9, SLC8B1, IFT122, CORO1B, LCMT2, CMTM4, STRIP1, ACOT2, MIR584, KRR1, MIER1, RPL17P2, HIF1A-AS3, ENSG00000233070, CHCHD4, POMK, OTUB2, ENSG00000259557, ENSG00000258404, CDK11A,
ENSG00000228081, PARPBP, CDC42BPB, IFI44, RNA5SP23, ESAM, PRICKLE2-AS3, HORMAD1, CALR, ADAMTSL1, MBD2, NTNG1, LINC02608, ENSG00000229947, ENSG00000225720, AC007795.1, PRKACA, SMIM2-AS1, CHM, RNU6-754P, SAC3D1, AC092143.2, AP003900.1, BNIP5, TFB2M,
GPER1, AL121760.1, AC025857.2, SLC35F3, ENSG00000283138, GLT1D1, CD1C, ENSG00000146147, NDUFS1, GRK2, AKAP12, SARM1, GAR1-DT, AC135166.1, ZBTB10, ENSG00000272277, AC091271.1, RAB21, KRT73-AS1, NR1H3, ENSG00000177337, AGTPBP1, AMZ2, ENSG00000188002, MTARC1,
PSME4, ANKRD17, AC016876.3, PSMB3, CLK2, TXNDC15, TUBA3FP, UTRN, DOLK, SMCO2, SFMBT1, MUC13, PRPF38A, RNU6-1109P, PTDSS1, ANKRD50, WDR6, AL122023.1, PIGK, ZNF562, HACD4, TUBA4B, WSB2, ARHGEF40, ENSG00000237380,
RTP1, ENSG00000229672, NIPSNAP1, ENSG00000258590, AC010624.2, KLHL20, ZCWPW1, SLC19A3, KRT6C, TACO1, RNA5SP60, AP003680.1, LRRC37B, ENSG00000251680, C8orf82, TENT2, ATP5ME, AC139493.2, SMG6, CCDC125, WDR93, KCNN2, LOC105371956, ENSG00000264668, FNDC3B,
CAV2-DT, ENSG00000279198, ITGB8, LINC02669, PTPRU, BMX, ENSG00000259416, ALOX5, TRBV9, SULF2, RHOXF1-AS1, AL592043.1, AC026202.3, AC125603.1, PDE4DIP, BTBD8, ATP8B4, DHPS, LPCAT4, TRAF3IP2, EFNA4, NOD1, OTULINL, PGAP2, TRIP13,
H2AC20, ENSG00000213590, ENSG00000233456, INKA1, ITPRIP, ENSG00000273106, ARL11, ETS1-AS1, AP001021.3, ENSG00000251301, AC108488.1, CREM, ATP13A1, NANS, MEFV, PML, NOL8, ADAT2, FBXO21, TRAM2-AS1, ZNF799, RNU6-106P, CD28, PLSCR2, CDK18,
ENSG00000269242, C14orf132, LMTK3, AC096558.2, AC010634.1, AC005225.2, CDRT4, MED8, PRR13, RARS2, ARPC4, AL355803.1, FANCM, CETN3-AS1, AC078789.1, HHAT, DBNDD1, LEMD1, CACHD1, MBTD1, DNMT1, RPL21, SRXN1, TRIM11-AS1, AC083900.1,
SLC13A3, AC007556.1, CD22, DTWD1, CTSO, PLAGL2, SALL4, HOXB-AS1, APBB1IP, ENSG00000276678, MIR4522, GCC2-AS1, YOD1, CD163L1, PARP2, FLG-AS1, RND2, GCSAM, CIMIP2A, MIR5684, FAM86MP, ZDHHC9, PELO, PRRC1, RN7SL30P,
PDSS2, LENG8, WFDC2, DOCK9, MYOT, ENSG00000278962, THEMIS, ENSG00000256817, LINC02498, ENSG00000235790, TMEM268, ZNF335, MIR6747, UBE2Q2P13, LOC105372165, AC005392.1, MACC1, LRRC40, ATP7A, PSMB2, CCDC171, ENSG00000248275, LRRD1, VPS45, TEKT2,
ENSG00000234813, B9D1, ENSG00000273472, COX6B2, ZFAS1, WDR26, ASCL2, ENTREP3, DGAT1, SORBS1, ARHGEF26, ENSG00000228512, AL360268.2, FSIP1, PFDN6, HAGHL, NDUFAF5, LINC02912, BBIP1, SEPTIN7P1, TRAF7, ERFE, AK2, ZNF610, AC108142.1,
RSL1D1, BIK, SGPL1, MAP3K15, CEP41, ENSG00000228044, PSMG1, LTC4S, ERI1, LASP1, RNU1-38P, ZNF639, COX5B, HHIP, TAF5LP1, CDKN2D, ENSG00000226747, ENSG00000236519, RN7SL615P, RNU1-62P, DIDO1, ENSG00000277035, HARS1, PTPRF, MAG,
YTHDF3, HAUS3, FARS2, CNR2, ZNF425, AC008264.2, PHLPP1, SPATA6, MVB12A, AC093677.2, STUB1, ETS2, ERN2, ANKRD63, CASC9, AL139384.2, CNNM3, ENSG00000280400, UBQLN2, HACD3, GRAP2, AC004706.1, SLC7A11, SCARF2, LINC02683,
GRM7-AS1, HSPH1, CNDP2, LDLR, ENSG00000236021, AC100872.2, JADE1, SERPING1, SEH1L, TBC1D20, NIFK, RNA5S9, AC007403.1, ZNF567, MAPK13, FLAD1, RPAP1, DPY19L2P3, NR5A2, CACFD1, AL122125.1, CD2AP, LRRN4, CERS2, PHYHIP,
RNA5SP162, CRAT, EXOC5, BMP2K, AC080038.2, EARS2, PDGFRB, AC105271.1, CMTM6, CREB5, AC004584.1, AC105450.1, AP001267.4, MAEA, AC104564.3, GTF2IP9, LOC105376805, ENSG00000272692, SLC39A4, FAM180A, MIR3978, SCEL, POLDIP3, PLAAT5, MIR4515,
ENSG00000256262, SSTR1, RNU4-73P, TMEM147, BRMS1, EDDM13, VIRMA-DT, TEN1, AP001099.1, ENSG00000231154, ENSG00000260352, H3P1, IRF2BPL, SMIM35, BCAP29, SLC44A3-AS1, MIR3155A, PIGV, LINC01910, AC117383.1, ENSG00000279031, DEXI, ENSG00000279271, ENSG00000232788, TREM2,
TRGC2, AC135279.4, DNAJA4-DT, SRA1, ZNF592, SNX24, FKTN, TMEM95, RN7SL116P, PFKL, MIR1538, ZNF511, ENSG00000235636, IL20, ECI2, BAIAP2-DT, ZNF519, AL136131.3, NAPEPLD, LINC01273, ENSG00000243538, ENSG00000249312, MAPDA, ENSG00000227671, ZNF251,
ENSG00000234518, POFUT4, ENSG00000279065, CD320, TACC3, ENSG00000242849, ABITRAM, PPARA, IPO13, ENSG00000238166, ABHD17A, RASSF5, PRC1, ZNF589, ENSG00000275198, RAB6B, PHF14, APBB1, MRPS18B, SMPD4, TAGLN2, PPP4C, ENSG00000231881, STAM2, ANKRD13C,
MS4A5, ENSG00000224730, ENSG00000227438, ZNF641, JMJD8, ENSG00000267484, RNU6-313P, RPUSD1, MAK16, SLC9A4, WNT7B, NUP35, FXYD6, AC132872.1, SCAMP5, LINC01107, LITATS1, WDR83OS, IL15RA, ANAPC5, GOLPH3, RPS15AP22, AC007336.2, SPATA13-AS1, PRMT3,
ENSG00000259316, ENSG00000204055, SPTLC3, PDE6G, ENSG00000279775, ENSG00000230515, AP000350.5, LPGAT1-AS1, ENSG00000265118, KIAA1549, NUCB2, RPS18P8, AC022007.1, CGAS, NCCRP1, AC005540.1, ADGRA3, SNORD12B, CYBB, PRCP, ADCK5, ETAA1, FCMR, DNA2, ZNF714,
SFT2D1, LOC101926907, ENSG00000279569, ANKRD23, 7SK, MTO1, LOC124900175, ORAI3, DYNLL1P6, PYROXD1, RAPGEF2, ENSG00000215838, ENSG00000232044, ITM2B, AC084398.2, RIOK2, RNVU1-21, GPATCH11, ENSG00000223620, TRAPPC2B, ENSG00000259275, TBC1D22A, MPHOSPH10, SERPINB9, SECISBP2L,
LINC03052, ENSG00000272384, WNK1, TSR3, CSMD3, RNF223, PRDX5, BSCL2, ENSG00000124224, AIP, TMCO4, ENSG00000271119, MIR4634, AQP3, NKAPL, RNU6-1220P, SIKE1, SYNC, ZNF254, CLEC12B, ENSG00000279035, TMPRSS4, HLA-DOA, AL512625.2, NTRK3,
AC099524.1, AMIGO3, RAD51-AS1, EPB41L1, AC091182.2, TRHDE, TCF3, ZNF892, DYNLT2B, NCKAP5L, MAPK6-DT, TAGLN, WDR5, MAP4K2, RNA5SP40, FNIP2, LYST, SOS2, CNRIP1, LINC02552, H3P43, SPRED3, ENSG00000240790, ISLR2, MSN,
POLG-DT, ENSG00000279613, PCDHGA10, EPS15L1, DZANK1, ENSG00000233013, EYA2-AS1

Factor: STAT3 (signal transducer and activator of transcription 3)
